# Lattice Corneal Dystrophy Type 1

Organism: Homo sapiens
Source: Rat Genome Database disease ontology annotations
Evidence codes: EXP inferred from experiment; IAGP association of genotype and phenotype

Genes annotated directly (1):
- TGFBI (transforming growth factor beta induced): EXP from CTD; IAGP from OMIM; IAGP from ClinVar PMID:11923233; 1 more

Identifier: DOID:9008869
Synonyms: Biber-Haab-Dimmer Dystrophy; CDL1; Lattice Corneal Dystrophy Type I; LCD1
Parent terms: is a lattice corneal dystrophy
